Organism: Homo sapiens
Source: Enrichr library ARCHS4 TFs Coexp
Set type: genes whose expression correlates most with the named gene across public RNA-seq samples
Resource: http://amp.pharm.mssm.edu/archs4

Genes (299):
GPR132, TNIP1, FERMT3, MMP19, NADK, PSAP, C1QA, NCF1B, ATG16L2, IRF7, MX2, C3AR1, SHKBP1, GMIP, HLA-E, GPR84, DDX60L, R3HDM4, IFNGR2, CYP27B1, PIK3AP1, EMILIN2, PTPRE, ACOD1, EPOP,
ADGRE2, LAT2, RP1-47A17.1, ADGRE1, ETV3L, PRKCD, ADGRG3, IL1RN, MAN2B1, CD163, FUCA1, AC018755.18, TREM1, ARHGEF2, BCL3, TYROBP, IL15RA, KCNN4, NPL, CD86, SLC2A6, CTSL, LCP2, FCER1G, STX11,
STXBP2, CLEC4E, ACSL1, FOSL2, LRRC25, CD300C, SLC11A1, CD40, SYK, SIGLEC9, GRN, TRAF1, OSCAR, ELL, CSF2RB, NCF1C, PTGS2, CCRL2, SMAP2, TCIRG1, PLAUR, SIGLEC14, DPEP2, NINJ1, CYBA,
TRIM25, NFKB1, GBP2, HELZ2, TNFRSF1A, PARVG, ARRB2, LILRA6, TMEM127, CEBPB, N4BP1, ZC3H12A, CREG1, IL6R, IL27, NFKBIE, LST1, AIF1, SLC15A3, RNASET2, MAP2K3, RNF19B, C1QC, TYMP, NPC2,
DOK3, RP11-12A2.1, CD4, RHOG, OGFR, BST1, FES, LILRB1, TNIP3, HCLS1, HRH2, METRNL, MGAT1, LILRB4, TOM1, HK3, AOAH, LILRA3, TLR2, PARP12, SLC8B1, GRAMD1A, ADORA2A, ICAM1, NFKB2,
CCR5, CD68, CD300LB, TRPM2, STAB1, DENND3, ZNF710, CEACAM3, LGALS9, RGS19, LYN, SLAMF7, SIRPB1, KMO, SIGLEC5, LRCH4, ARHGAP27, TNFSF13, LILRB5, GRINA, DRAM1, UNC93B1, LILRB3, CYTH4, ZYX,
RHBDF2, GPSM3, VAV1, RENBP, SERPINB2, GNAI2, TICAM1, LILRA5, CTSZ, SOD2, PNRC1, ITGAX, TLR4, RASL11A, CSF1R, GPR68, CD274, STK40, CHST15, PLCB2, WAS, ARSA, LAPTM5, PIM3, IL17RA,
SOCS3, THEMIS2, VSIR, BCL6, MYO9B, ARID5A, ADAM8, TALDO1, KDM6B, TBXAS1, APBB1IP, SCARF1, BATF2, IFI30, SRC, CCL3L3, ABTB1, HCAR2, FMNL1, CD14, FOLR2, PLEKHO1, SLC43A2, MAP3K11, FGR,
CXCL16, NCF2, ARAP1, SBNO2, PIK3R5, CXCL3, MYO1F, FUT7, IL4I1, IRF5, NCF4, LSP1, LILRB2, PLEKHO2, RELT, FTL, EHD1, TNFRSF14, AP5B1, TLR8, NFAM1, NCF1, PLEKHM2, VASP, TIPE2,
TFEC, CXCL2, CEBPD, VSIG4, SH3BP2, CFP, RELB, C19orf38, SLC31A2, TNFRSF1B, NOD2, SIGLEC1, NRROS, C5AR1, SIRPA, SPHK1, EFHD2, TNF, ABCD1, GAA, LACTB, CNPY3, SLC49A3, PPP1R18, SPI1,
ARHGAP4, PSTPIP2, IL10, FCGR2B, NIPAL4, MMP9, SIRPB2, KCNQ1, RPS6KA1, CHST11, MSC, SECTM1, IER3, TNFAIP2, ITGB2, SLC43A3, FPR1, RAB7B, AQP9, TGFB1, AP5Z1, SQOR, PLA2G7, SPNS3, MYO1G,
CCR1, RNASE1, RASGRP4, MYD88, PTAFR, PLEK, ITGAM, RIN3, LAIR1, CTSS, MAPKAPK2, PARP10, HCK, FCGRT, IL10RA, PFKFB3, FTH1, LITAF, FLVCR2, FFAR3, ARHGAP30, CAPG, PTPN6, AMPD3

Gene list: HLX human tf ARCHS4 coexpression
